postsynaptic actin cytoskeleton organization
Macaca mulatta, Gene Ontology annotations

A process that is carried out at the cellular level which results in the assembly, arrangement of constituent parts, or disassembly of cytoskeletal structures comprising actin filaments and their associated proteins in the postsynaptic actin cytoskeleton.

Identifier: GO:0098974
Parent terms: is a actin cytoskeleton organization; is a postsynaptic cytoskeleton organization
Aspect: biological process
Evidence codes: IBA biological aspect of ancestor; IEA electronic annotation

Genes annotated directly (2):
- DBN1 (drebrin 1): involved in, IBA
- UBE2D4 (ubiquitin conjugating enzyme E2 D4): involved in, IBA

Genes annotated directly: involved in, IEA (12):
- ACTB (actin beta)
- ACTBL2 (actin beta like 2)
- ACTE1 (actin epsilon 1)
- ACTG1 (actin gamma 1)
- ACTL8 (actin like 8)
- LOC700393 (POTE ankyrin domain family member G)
- LOC705671 (actin, cytoplasmic 1)
- MYH10 (myosin heavy chain 10)
- RAC3 (Rac family small GTPase 3)
- SH3GL2 (SH3 domain containing GRB2 like 2, endophilin A1)
- SRCIN1 (SRC kinase signaling inhibitor 1)
- WASF2 (WASP family member 2)
